Organism: Danio rerio
Source: Gene Ontology annotations
Aspect: biological process
Evidence codes: IBA biological aspect of ancestor; ISS sequence or structural similarity

Genes annotated directly (4):
- nabp1a (nucleic acid binding protein 1a): involved in, ISS; IBA
- nabp2 (nucleic acid binding protein 2): involved in, IBA
- chfr (checkpoint with forkhead and ring finger domains, E3 ubiquitin protein ligase): involved in, ISS; IBA
- ints3 (integrator complex subunit 3): involved in, ISS

Further genes annotated to more specific terms (12):
- dtl (denticleless E3 ubiquitin protein ligase adapter)
- topbp1 (DNA topoisomerase II binding protein 1)
- nbn (nibrin)
- mrnip (MRN complex interacting protein)
- chek1 (checkpoint kinase 1)
- rad17 (RAD17 checkpoint clamp loader component)
- znf830 (zinc finger protein 830)
- babam1 (BRISC and BRCA1 A complex member 1)
- abraxas1 (abraxas 1, BRCA1 A complex subunit)
- mre11a (MRE11 homolog A, double strand break repair nuclease)
- babam2 (BRISC and BRCA1 A complex member 2)
- ticrr (TopBP1-interacting, checkpoint, and replication regulator)

GO term: mitotic G2/M transition checkpoint
A cell cycle checkpoint that detects and negatively regulates progression from G2 to M phase as part of a mitotic cell cycle.
Identifier: GO:0044818
Parent terms: is a mitotic cell cycle checkpoint signaling; is a negative regulation of G2/M transition of mitotic cell cycle
Child terms with annotated genes: mitotic G2 DNA damage checkpoint signaling (10); mitotic DNA replication checkpoint signaling (4)
